Organism: Homo sapiens
Source: Harmonizome dataset Reactome Pathways 2024
Set type: pathway
Association: protein-pathway associations from curated pathways
Measurement: association by literature curation

Genes (193):
CARM1, NCF4, NOX5, STAP2, P4HB, BTRC, COX7A2L, ME1, TRIM21, NCOA2, PSMB6, RBX1, TBL1X, CCL2, VCP, NCOA6, HELZ2, PSMD14, DPP3, PSMD7, COXFA4, ERO1A, ABCG2, GPX7, NOTCH1,
WIPF1, PSMC3, CYBA, GPX5, GPX1, CUL1, COX5B, NCOR2, SMARCD3, CSNK2A2, CDKN2A, MYC, TXNIP, COX7B, CCS, PTK6, SIN3A, ABCC3, AKT2, NCOA1, PRDX1, TXNRD1, COX7C, KEAP1, PRKCD,
HIGD1C, COX8A, COX6A2, NQO1, TGS1, NPLOC4, PSMC2, NLRP3, IDH1, NUDT2, PRDX3, SESN1, GPX3, NOX4, MED1, GSK3B, CDKN1A, TXNRD2, PSMD3, NFKB1, SP1, PSMD13, NCF2, HMOX1, HMOX2,
AREG, TBL1XR1, PSMA7, BCL2, AMER1, PSMC1, UFD1, PSMA2, PSMB7, PSMA6, RELA, EIF2AK3, PSMC6, PDGFA, SESN2, PSMD11, PSMD1, AKT3, BLVRB, SOD2, ALB, ADRM1, TALDO1, PPARA, NCOR1,
COX4I2, ABCF2, PSMB2, UBB, SOD1, GSR, MAFK, COX7A1, CXCL8, EP300, CREBBP, CSNK2A1, PSMD6, PSMD2, HDAC3, PSMD8, PRKCI, SQSTM1, PSMA5, BLVRA, RXRA, GPX8, COX6C, PSMB5, MAP1LC3B,
PRDX2, COX5A, GSTA3, MAFG, GPX2, PSMA4, PSMC4, GSTP1, CHD9, SRXN1, NFE2L2, FABP1, G6PD, GCLC, PRKAA2, ABCC1, GPX6, CAT, HM13, MUL1, COX7A2, SIN3B, GSTA1, TKT, ATF4,
STAT3, BCL2L1, COX8C, SEM1, SLC7A11, COX6B1, PSMA1, BRCA1, CUL3, CYBB, GCLM, UBA52, PRDX6, UBC, ATP7A, PSMB3, PSMB4, BACH1, ATOX1, COX4I1, SKP1, SKP2, PGD, TXN2, CYCS,
EGF, PSMB1, COX6B2, AQP8, PSMD12, TXN, CSNK2B, SOD3, PSMA3, PALB2, AKT1, PSMC5, RPS27A, FBXL17, HBA1, COX6A1, HBB, NCF1

Gene list: Cellular response to chemical stress
Link: https://reactome.org/PathwayBrowser/#/R-HSA-9711123
